# response to light stimulus

Organism: Xenopus laevis
Source: Gene Ontology annotations
Aspect: biological process
Evidence codes: IEA electronic annotation; ISS sequence or structural similarity

Any process that results in a change in state or activity of a cell or an organism (in terms of movement, secretion, enzyme production, gene expression, etc.) as a result of a light stimulus, electromagnetic radiation of wavelengths classified as infrared, visible or ultraviolet light.

Genes annotated directly (3):
- gnat1.S (guanine nucleotide binding protein (G protein), alpha transducing activity polypeptide 1 S homeolog): acts upstream of or within, ISS (part of pinealocyte; part of pineal body)
- gnat1.L (guanine nucleotide binding protein (G protein), alpha transducing activity polypeptide 1 L homeolog): acts upstream of or within, ISS (part of pinealocyte; part of pineal body)
- ercc8.S (excision repair cross-complementation group 8 S homeolog): acts upstream of or within, IEA

Further genes annotated to more specific terms (39):
app.L, aurkb.L, aurkb.S, cirbp.L, cops9.S, crip1.L, crip1.S, cul4a.L, cul4a.S, ddb2.L, dtl.L, dtl.S, eif2s1.S, ercc4.L, ercc5.L, foxb1.S, gja8.L, gna11.L, gnaq.L, gnaq.S, opn1lw.L, opn1sw.L, opn1sw2.S, opn5.L, opn5.S,
opnpl.L, opnpt.L, pclaf.S, phr.L, polh.S, rbx1.L, rbx1.S, rgr.L, rgr.S, rho.2.L, rho.L, rho.S, uvssa.L, xpa.L

Identifier: GO:0009416
Parent terms: is a response to radiation
Child terms with annotated genes: visual behavior (3); response to UV (23); detection of light stimulus (16); cellular response to light stimulus (16)
